# intellectual developmental disorder, autosomal dominant 64

Organism: Homo sapiens
Source: GenCC gene-disease validity submissions

Genes (1):
- ZNF292 (zinc finger protein 292): strong (autosomal dominant, Labcorp Genetics (formerly Invitae)) PMID:22495311 PMID:25849321; strong (autosomal dominant, G2P) PMID:31723249; strong (autosomal dominant, PanelApp Australia) PMID:31723249

Identifier: MONDO:0030934
